negative regulation of cellular protein localization (GO:1903828)
Caenorhabditis elegans, WormEnrichr library GO Biological Process GeneRIF Predicted zscore

Set type: genes predicted for the term from their co-expression with genes already linked to it

Genes (200):
aat-3, aex-3, afd-1, anoh-2, apa-2, attf-4, B0198.3, baz-2, bet-2, bug-1, C06B8.7, C52B9.8, cam-1, cbp-1, cdh-1, cdh-3, cdh-4, cfi-1, cgef-1, chd-3, chd-7, che-3, cla-1, cls-3, cnt-2,
coh-1, cpna-5, crb-1, cst-2, ctbp-1, daf-1, daf-19, daf-3, daf-5, ddr-2, dep-1, dgk-1, dgk-3, din-1, dip-2, dlg-1, dpy-21, dpy-22, dpy-23, dyn-1, dys-1, ebax-1, efn-4, egl-10, egl-2,
egl-30, elks-1, F10E7.9, F28E10.1, F32B5.7, F39C12.1, F46H5.4, F54C8.6, fln-2, fmi-1, fmil-1, frm-5.1, gap-2, gbb-1, gck-4, gei-4, gei-8, gex-2, gid-7, gogo-1, gpb-1, grdn-1, grk-1, H11E01.3, hda-4,
hlb-1, hmr-1, hst-3.2, jac-1, jip-1, jmjd-3.1, jnk-1, K09F5.6, K10C3.4, klc-2, kpc-1, lad-2, ldb-1, let-526, lin-14, lin-17, lin-59, lrch-1, lrk-1, lrp-2, M02E1.1, mab-20, madd-2, magi-1, max-1,
mig-10, mig-38, miz-1, mpz-1, myrf-2, nca-2, ncam-1, nhl-3, nlr-1, nrx-1, nsy-1, olrn-1, osm-1, par-1, pkn-1, plc-1, plx-1, plx-2, pqn-41, pqn-65, ptp-1, ptp-3, ptrn-1, qui-1, R04E5.8,
rbc-1, rbf-1, rga-9, rgs-6, rig-1, rpi-2, rpm-1, sam-10, sax-3, sax-7, scd-1, sdc-3, sea-2, set-16, set-19, shn-1, slo-1, sma-1, sma-9, sor-1, spc-1, src-1, ssl-1, sup-26, sup-37,
syd-1, syd-2, syg-1, syg-2, tba-5, ten-1, tln-1, toca-1, toe-4, tol-1, trk-1, tub-2, twk-2, unc-10, unc-103, unc-104, unc-13, unc-16, unc-18, unc-2, unc-26, unc-31, unc-33, unc-34, unc-40,
unc-41, unc-44, unc-5, unc-51, unc-53, unc-70, unc-73, unc-79, unc-80, vab-1, vab-15, vps-50, W03G11.4, wdfy-3, Y39G10AR.11, Y43F8C.3, Y54G2A.26, Y64G10A.7, Y75B8A.6, zag-1, zfh-2, zfp-1, ZK287.1, zoo-1, ztf-6
